Organism: Rattus norvegicus
Source: Rat Genome Database disease ontology annotations
Evidence codes: ISO sequence orthology

Genes annotated directly (1):
- Men1 (menin 1): ISO PMID:17135306

Disease: duodenal gastrinoma
Identifier: DOID:7959
Synonyms: duodenal gastrin-producing neuroendocrine tumor; duodenal G-cell gastrin producing tumor; gastrinoma of duodenum; malignant duodenal gastrinoma
Parent terms: is a duodenum cancer; is a small intestine neuroendocrine neoplasm; is a gastrinoma
